Transcription factor: FOXR2 (forkhead box R2)
Species: Homo sapiens
Database: ChEA3 tissue library, pancreas
Content: genes co-expressed with the factor in samples of this tissue

Co-expressed genes (300):
LCE2A, OR51B4, KLF17P2, MAGEA11, RP11-167P23.4, TTC39CP1, DRP2, TERT, NKX2-6, RP11-166J5.1, OR2M4, MAGEA12, RP11-345F18.1, NAA11, VENTXP2, RP11-697E23.1, CSAG1, OFD1P5Y, PPP4R3C, RP11-560A7.1, AC126365.1, SP3P, FGF5, SMIM43, MAGEC2,
NLRP10, MRPL45P1, AP000705.6, CD33, SSX8P, SSX1, RP11-218E15.1, TECTB, AC087499.5, GREM1, GLIS1, HAND2, ZP3RP, SOHLH2, WNT5A, HBE1, OR51B5, SMIM21, NID2, KCNK2, RBMY2QP, CTD-2533K21.3, FAM228A, OR2T33, RP11-274M17.1,
PTGER2, CDH9, CIAO2AP2, CSAG4, RP11-344N17.15, RBMY1E, GS1-69O6.1, TIMP4, OR51AB1P, PCDH18, NAA16, BCHE, ADAMTSL1, SIGLEC18P, HHIP, RP11-844P9.2, ITGA10, GPAM, RP11-388K12.3, CTD-2533K21.2, LYPD8, TRAM2, RP11-100G15.7, MME, OR2M2,
SERPINE1, DPPA2, CCBE1, OR2T32P, SLC6A15, FRMD6, RP1-152L7.5, PAGE3, PRR16, OR51B8P, AC073621.2, RP11-299H22.3, CYP3A7, GRID2, GABRB1, SIGLEC22P, IL23R, LOXL3, GPR176, DSEL, RPS6P2, SRPX, IGFBP4, MAGEC1, OR10Y1P,
PES1P1, KRT18P54, TBX3, SEPTIN11, ZNF804A, CLEC3B, COPZ2, TWIST1, MAGEB6, TGFBI, CHRDL1, CLDN11, PTGFR, NRK, NCAM2, RPL22L1, FTSJ3, GAGE12F, GAGE12G, CTD-2108O9.4, RPS24P1, CLEC11A, PCOLCE, INSYN2B, RP11-673E1.3,
RP11-22C8.1, PCDHGA11, OR2M1P, FAM86GP, PRKCA, GAGE2A, MAGEC3, RP11-475C16.1, VGLL2, ACSM5, RP11-341G5.2, SNAI2, SCN2A, IFNB1, RP11-313I2.10, ACTP1, LACTB, OR7E12P, CITED2, ITGA4, CDH13, RP11-25D10.2, DOK1, ZBED1P1, NR2F2,
RPL3P12, TNPO1P2, SRSF1P1, FAT4, MORF4L1P6, CCN4, MSANTD2P1, PTGS1, TARS2P1, OR2M3, AP006294.2, LDHBP2, PLP1, CPED1, PTN, TPT1P2, RP11-3B12.4, FAH, EEF1A1P26, GDF5, FN1, RP11-540B6.3, FRMD4A, SSX6P, COX7BP1,
ARMC9, AC073310.4, MAGEA3, CDK15, OR51B2, CTB-47B8.5, RPS26P5, LGALS1, GAPDHP55, TIMP2, HDGFP1, TBX2, GAPDHP66, STEAP3, LOXL1, THSD7B, FLVCR2, CTD-2545G14.7, CSPG4P13, MTND4P28, TRIM60P13, CTIF, ATOH8, WI2-2118C23.2, ENSAP2,
C10orf90, CNTNAP1, RP11-467I20.3, GLIPR1, RP3-334F4.2, FOXC2, TBX18, EIF3KP3, RP11-299H22.4, CHML, GAPDHP23, EEF1A1P32, GAGE13, RP11-288C17.1, RP11-167P23.2, LPAR1, RP11-742D12.1, WNT5B, VGLL3, RP11-193H5.2, ANKRD35, EPHA5, RP1-101K10.4, TRBV12-4, SLC29A3,
RP11-40G16.1, ABLIM3, RP11-331F4.1, ACTBP12, MAGEA1, WNK4, TMTC1, PNPLA3, HSPB6, HNRNPA3P4, AC087650.1, RP11-346J10.3, EEF1A1P34, HNRNPA1P56, SLC43A3, TPT1P8, IGKV1OR-2, DUX4L50, TSLP, GAPDHP58, LAYN, TTPAL, CES1P1, RP11-534L6.3, COL8A1,
HNRNPA3P3, ACTG1P23, BCLAF1P1, ITGA11, CDH18, DDR2, ACTG1P4, STAC, CTA-714B7.4, NACAP8, TRPV2, CTD-2061E19.1, MKRN6P, GAGE2E, RP11-259P15.3, CAP1P2, CTD-2063L20.1, RPL37P4, TCF21, NDST4, MT1HL1, RPS6P16, GAPDHP67, RP11-553P9.1, YBX1P2,
ZFHX4, KLHL38, RP6-204F4.2, RP3-406C18.2, SUGCT, TBC1D2, RUNX2, OR52D1, OXTR, MAGEA2B, GAPDHP28, SH3BP4, GAPDHP25, RPS20P14, EEF1A1P28, TACR3, PSG4, GPX1P2, TRGV6, RPS6P12, RP11-104D3.2, PAMR1, GSDME, FKBP5, TWIST2
